PBX4 (PBX homeobox 4)
Homo sapiens, ChEA3 tissue library, endocrine glands

Content: genes co-expressed with the factor in samples of this tissue

Co-expressed genes (300):
PLEKHH1, MATN2, HSD17B3, PAX8, RP11-529A4.4, GOLGA8N, SLC26A4, FGFR2, OCA2, WSCD2, ENTREP1, TRMT9B, RORC, CSGALNACT1, LRIG1, PFKFB2, AC009237.17, AC009238.7, IFT140, IYD, KIT, FAAH, CWH43, ADGRA3, WDR72,
COL23A1, ID4, KLHL3, NEBL, AIF1L, QRICH2, USP54, DPY19L2, SLC20A2, PRDM16, ECHDC2, BNIP3P18, SCUBE3, FRAS1, KSR1, GOLGA8J, IPCEF1, BMP7, MPPED2, ASAH1, TPPP, TMEM174, FHDC1, CABIN1, RIOX2,
BCL2, PLA2R1, SULT1C2, ENPP1, MTERF4, CDON, SLC4A4, SNED1, MAGI1, LIMK2, PRR15L, DOC2GP, FMOD, CRABP1, PAN2, ATP5MC1P3, PRAG1, ZNF804B, SYTL3, ZMAT4, LUC7L2, SLC26A7, IP6K3, ARMC8P1, ST6GALNAC2,
HIRA, TG, ANXA9, MINDY1, RP4-816N1.8, EPB41L4B, IER2, KRT18P13, PRKCQ, MYLIP, APBB2, CRY2, PTPN21, RNF144B, CDH16, ZDHHC11B, ALDH1A1, ELMO1, RP1-131F15.2, ZSCAN18, STOX2, RECQL5, SSR1P1, GALNT18, CRYBG3,
SMOC2, KCNA1, CYTH3, RYR2, MAN1A2P1, PRDM11, SEMA3D, IFT172, CDR2, STXBP5L, TMPRSS13, RP11-486B10.4, WASH5P, CFAP276, EPHA3, TSPOAP1, CFAP43, DPT, SORD, WWOX, FOXE1, PRTG, MTCH1, CTNND1, FCGBP,
TMEM50B, KIF12, IQCN, AKT2, TMEM171, SCN4B, ANGPTL1, SDC2, EGR1, ZMAT1, KY, TEX47, USP20, TUB, NR3C2, MMP15, CMAHP, FOS, SUGP2, NT5C2, SLC1A1, LRP8, CAMK1D, ARHGAP6, RP11-528A10.2,
BNIP3P17, SORBS2, SLC5A8, TSHR, JMJD7-PLA2G4B, RP11-73M18.11, SPARCL1, OGDHL, POLI, MTARC1, ITPR1, NTRK2, MYO15B, VEGFA, IGSF9B, LRP2, GTF2IRD2B, CYBRD1, ADD3, AC136352.3, ESRP2, ACSF2, MYO5C, AC009237.11, LGI3,
SBF1, DCAF8, FAHD2A, BCAM, LRP1B, SLC25A42, AHCYL2, CLN5, GLUL, DNAH6, CCDC85A, TOM1L2, SEPTIN4, ZFP62, KDM4B, CA4, C16orf89, RALGPS1, ESAM, RABGAP1, SMAD9, SLCO2A1, ARVCF, SELE, TNFRSF11B,
BMP8B, GLT8D2, HECTD4, CELSR2, ZFP36L2, KATNIP, DDX17, RP11-320P11.1, NEK11, NR4A1, IGFBPL1, RNASET2, ENOSF1, TRIB1, CPQ, LTBP2, LRRC75B, POGZ, PPP1R14C, SOD3, SLC25A29, DDX31, LRIG3, WDR19, CREB3L2,
TRIM66, SUMO2P19, GPRASP1, RASSF4, VEGFC, GRHL2, SYNE2, SLFN11, APMAP, PARP8, IFTAP, LRRC2, MAPKBP1, KCTD10, SEMA4A, TMEM198B, RCBTB2, BMPR1A, KLHL14, IRS4, CYTH1, GPX3, ZNF571, DIO1, CLCNKB,
TPO, TMT1A, CYB5D1, RP11-419L20.2, HSD17B4, PRKX, C2CD5, FHIP1B, CACNA1I, GSTM2, COL4A3, SLC25A27, STARD13, LIPG, UPF3A, ZNF10, GRK1, CCDC57, ARAP2, SMAD6, ZNF33B, RP11-482L11.1, CAPSL, PPP1R13B, CMTM4,
UTS2R, PPIL2, MBD6, SETX, JUN, HTR1E, PKHD1L1, FBF1, CTD-2182N23.1, GRIN2C, RFTN1, ARHGEF4, MT1F, PDE8B, TNS3, SNTA1, PLCH1, ABAT, KDM1B, SGCD, TCEA1P3, RBPMS, PKMP3, ARHGAP24, TSC2
